# regulation of alternative mRNA splicing, via spliceosome

Organism: Arabidopsis thaliana
Source: Gene Ontology annotations
Aspect: biological process
Evidence codes: IBA biological aspect of ancestor; IEA electronic annotation; IMP mutant phenotype

Any process that modulates the frequency, rate or extent of alternative splicing of nuclear mRNAs.

Genes annotated directly (10):
- AT1G55928 (nuclear speckle splicing regulatory-like protein (DUF2040)): involved in, IEA
- AT2G27280 (coiled-coil protein (DUF2040)): involved in, IEA
- AT2G27285 (nuclear speckle splicing regulatory-like protein (DUF2040)): involved in, IEA
- AT4G21660 (proline-rich spliceosome-associated (PSP) family protein): involved in, IMP PMID:42049253
- FIP37 (FKBP12 interacting protein 37): involved in, IEA; IBA
- PTB1 (polypyrimidine tract-binding protein 1): acts upstream of or within, IMP PMID:23192226 | involved in, IEA
- PTB2 (polypyrimidine tract-binding protein 2): acts upstream of or within, IMP PMID:23192226 | involved in, IMP PMID:38578875; IEA
- SE (C2H2 zinc-finger protein SERRATE (SE)): acts upstream of or within, IMP PMID:24137006
- SIC (hydroxyproline-rich glycoprotein family protein): acts upstream of or within, IMP PMID:27624757
- SR45 (arginine/serine-rich 45): involved in, IMP PMID:27436712

Genes annotated directly: involved in, IBA (21):
RS40, SCL28, RS41, SC35, AT3G09160, RS31a, SR30, SR34b, SCL33, RSZ22a, SR34a, SCL30A, SR34, AT5G05430, RS2Z32, AT5G05720, RS2Z33, RSZ22, RSZ21, RS31, SCL30

Identifier: GO:0000381
Synonyms: regulation of alternative nuclear mRNA splicing, via spliceosome
Parent terms: is a regulation of mRNA splicing, via spliceosome
Regulates: regulates alternative mRNA splicing, via spliceosome
